Gene list: MEF2B
Species: Homo sapiens
Database: Harmonizome dataset Pathway Commons Protein-Protein Interactions
Description: myocyte enhancer factor 2B. The product of this gene is a member of the MADS/MEF2 family of DNA binding proteins. The protein is thought to regulate gene expression, including expression of the smooth muscle myosin heavy chain gene. This region undergoes considerable alternative splicing, with transcripts supporting two non-overlapping loci (GeneID 729991 and 100271849) as well as numerous read-through transcripts that span both loci (annotated as GeneID 4207). Several isoforms of this protein are expressed from either this locus or from some of the read-through transcripts annotated on GeneID 4207. [provided by RefSeq, Jan 2014] (NCBI Entrez Gene Database, 100271849)
Link: http://www.ncbi.nlm.nih.gov/gene/100271849
Set type: interacting protein
Association: protein-protein associations from low-throughput or high-throughput protein-protein interaction data
Measurement: association by data aggregation

Genes (13):
CABIN1, CDC37, HDAC4, HDAC6, HDAC9, HNF4A, MAPK11, MAPK14, NRF1, SUMO1, TEAD1, TEX11, UBC
